# supraspliceosomal complex (GO:0044530)

Organism: Mus musculus
Source: miEAA, GO Annotations indirect mature

microRNAs (7):
- mmu-miR-425-5p
- mmu-miR-34b-5p
- mmu-miR-30e-5p
- mmu-miR-362-5p
- mmu-miR-149-5p
- mmu-miR-206-3p
- mmu-miR-1a-3p
